Organism: Caenorhabditis elegans
Source: Gene Ontology annotations
Aspect: biological process
Evidence codes: IBA biological aspect of ancestor; IEA electronic annotation

Genes annotated directly (3):
- unc-62 (Homeobox protein unc-62): involved in, IEA
- lin-32 (Protein lin-32): involved in, IBA
- ceh-12 (Homeobox domain-containing protein;Homeobox protein ceh-12): involved in, IEA

Further genes annotated to more specific terms (28):
ast-1 ceh-20 ceh-36 ceh-37 cfi-1 dmd-3 egl-13 egl-46 fax-1 fkh-2 hlh-2 hlh-34 lim-7 lsy-2 mab-23 mig-32 ref-2 sop-2 sor-3 sox-2 spat-3 ttx-1 unc-3 unc-42 unc-86
zag-1 ztf-11 ztf-6

GO term: neuron fate commitment
The process in which the developmental fate of a cell becomes restricted such that it will develop into a neuron.
Identifier: GO:0048663
Synonyms: neuron lineage restriction; neuronal lineage restriction
Parent terms: is a cell fate commitment; part of neuron differentiation
Child terms with annotated genes: neuron fate determination (5); neuron fate specification (27)
